# ZHX2 (zinc fingers and homeoboxes 2)

Organism: Homo sapiens
Source: ChEA3 tissue library, ovary
Content: genes co-expressed with the factor in samples of this tissue

Co-expressed genes (300):
MTCL2, RNF43, KIAA1217, RAB11FIP4, LRRN2, AMOT, PLXNB1, VANGL2, RBM38, FBN3, RASSF10, PAX8, CTTNBP2, NOL4L, COL16A1, TCF4, JUP, TENM4, MAML3, MFAP2, EMX2, CRTC1, APCDD1, PPL, MEX3A,
CDC5L, MYO5B, ZNF853, RP11-475C16.1, WDR74, KLF13, TRO, IGFBP2, EPS8L1, KLHL14, ZMIZ1, WNT7A, TMEM119, GPAT2, AHDC1, MMP23A, ZNF362, ESCO1, IFT122, MLLT6, SLC44A2, TGIF2, QRSL1P1, ADRA2A, ZNF875,
CLDN5, AEBP1, BICD1, BRD4, SFRP2, CXXC5, DNMT3A, BMP7, CTXN1, PSD4, AXIN2, SGPP2, WNT10A, ICOSLG, PLXNB2, GUCY1A1, DACH1, CLDN3, MAU2, SRGAP3, PKN1, SPTB, ANGPTL2, DBP, NHSL3,
UBAP2L, TSPYL3, GATAD2B, LARGE2, CST3, DDR1, RWDD4P2, ZNF521, ITPKB, KMT2E, CTC1, HES7, SLIT3, RAB11B, CDK18, TAF1D, RNF144A, TBC1D17, FMNL3, TNRC6B, ADAMTS2, PCDHB11, MFAP4, ARL4C, PRKD2,
KIF1A, ST14, SYK, EMID1, RNF44, IGSF9, ARNT2, FGFRL1, SCAND3, TTC28, ZC3H4, COL6A2, FCGR2A, HNRNPA1L3, GRP, PACS2, IRF2BPL, MN1, LRP1, AC007192.4, ATP9A, CRACDL, MYO9B, MAP4K1, SPON2,
CCDC88C, TMPRSS3, ITGB4, ARID1A, SLC27A1, ARHGEF17, NCOR2, COL6A1, RNF150, CSKMT, ZNF75A, INTS3, MGAT3, SPTBN2, SOX12, OBSCN, VGLL4, CLIP3, NOP56, SFRP4, TRIM46, SCNN1D, ECRG4, SETD1B, AGRN,
HOMER2, PBX1, KMT2B, PLEKHG1, NOTCH3, HOOK2, SRCAP, FBLN2, RGMA, LRIG3, VENTXP5, ANO9, WIZ, INTS11, SETD1A, TUBB4A, ARHGEF19, IKZF3, MYH14, CTD-2105E13.6, ITIH5, LTBP3, DOK7, PLAGL2, AKAP8L,
SOX13, EDARADD, PTP4A3, SHROOM3, PEPD, FAM171A2, ZNF608, PRR12, KALRN, GASK1A, FBXW9, FMOD, PHOX2A, SPINT2, ZNF503, BCL9, SPEN, RP5-877J2.1, PLEKHB1, ST6GALNAC2, EPPK1, KAT6B, LGALS3BP, FSD2, IRF8,
MAPK9, MXRA8, HACL2, NR2F6, FTO, NEO1, RORA, TRRAP, TNNI1, DTNA, FUZ, NFATC2, MYH1, GAPDHP55, ASPNAT, LYPD1, ALPL, PDGFRB, SVIL, TSPAN9, PLXND1, CELSR2, CDH3, BRD3, CLEC18A,
ZNF776, CASKIN2, STAT2, CFAP54, PTBP1P, C19orf48P, HCFC1, BCAM, RERE, DYRK1B, IQCN, EHMT2, CACNA1B, CD4, COL9A1, AC016739.2, FOXJ1, GARRE1, VEGFB, CCAR1, TAS2R31, VWF, ADGRG1, CHERP, DTX4,
RAI2, MEGF6, PLEKHG4B, TNFRSF13C, RFX1, KANSL1, UPF1, CUX1, ACKR3, LRRC15, CREBBP, MED26, BGN, SPON1, MFGE8, IGLV3-30, LAMA5, KLHL26, CXCL14, ISYNA1, SPAG8, PPP1R13B, SLC45A4, CLMN, RP11-974F13.5,
PDIA2, TBC1D16, TGFB3, TMEM221, KDM5B, AC003006.7, SDHAP2, SKI, D2HGDH, ZNF462, MDM4, TSPAN7, LRRTM1, CELSR1, CD22, CTD-2146O16.1, ADAM33, KAT5, LSR, MYO15B, RP11-496I2.5, CRLF1, PLTP, TRBC1, LFNG
